Gene set: single-organism developmental process (part 2 of 2)
Species: Homo sapiens
Database: Harmonizome dataset GO Biological Process Annotations 2015
Description: A biological process whose specific outcome is the progression of an integrated living unit: an anatomical structure (which may be a subcellular structure, cell, tissue, or organ), or organism over time from an initial condition to a later condition, involving only one organism. (Gene Ontology, GO_0044767)
Link: http://amigo.geneontology.org/amigo/term/GO:0044767
Set type: biological process

Genes, continued:
M1AP, MAB21L1, MAB21L2, MACF1, MACIR, MACO1, MACROD2, MACROH2A2, MADCAM1, MAEA, MAEL, MAF, MAFB, MAFF, MAFG, MAGI2, MAK, MAL, MALT1, MAML1, MAMLD1, MAN1A2, MAN2A1, MAOB, MAP1B,
MAP1S, MAP2, MAP2K1, MAP2K4, MAP2K5, MAP2K6, MAP3K1, MAP3K20, MAP3K3, MAP3K4, MAP3K7, MAP6, MAP6D1, MAPK1, MAPK11, MAPK12, MAPK14, MAPK3, MAPK7, MAPK8IP2, MAPK8IP3, MAPKAP1, MAPKAPK2, MAPKAPK5, MAPT,
MARF1, MARVELD2, MAS1, MAST2, MATK, MATN1, MATN2, MB, MBD3, MBNL1, MBNL3, MBOAT7, MBP, MC1R, MC2R, MCAM, MCF2, MCIDAS, MCL1, MCOLN3, MCPH1, MDFI, MDGA1, MDGA2, MDK,
MEA1, MECOM, MECP2, MED1, MED10, MED12, MED14, MED15, MED17, MED21, MED24, MED27, MED28, MED30, MED31, MED7, MEF2A, MEF2C, MEF2D, MEGF10, MEGF11, MEGF8, MEI1, MEI4, MEIG1,
MEIS1, MEIS2, MELK, MEN1, MEOX1, MEOX2, MERTK, MESP1, MESP2, MET, METRN, METRNL, METTL14, METTL3, MEX3C, MFAP2, MFAP5, MFF, MFGE8, MFN2, MFNG, MFRP, MFSD2A, MGAT1, MGMT,
MGP, MGST1, MIA3, MIB1, MICAL2, MICALL2, MID1, MIF, MIGA2, MINK1, MIP, MITF, MIXL1, MKKS, MKNK2, MKS1, MKX, MLF1, MLH1, MLLT3, MLPH, MME, MMP11, MMP13, MMP14,
MMP15, MMP16, MMP19, MMP2, MMP20, MMP21, MMP24, MMP25, MMP8, MMP9, MMRN2, MMUT, MNAT1, MNS1, MNT, MNX1, MORC1, MORC3, MOSPD3, MOV10L1, MPIG6B, MPO, MPV17, MPZL2, MRAP,
MRAS, MRC2, MREG, MRTFA, MRTFB, MSC, MSGN1, MSH2, MSH4, MSI1, MSI2, MSL3, MSLN, MSN, MST1R, MSTN, MSX1, MSX2, MT1G, MT3, MTERF4, MTF2, MTM1, MTMR2, MTOR,
MTPN, MTSS1, MTURN, MUSK, MXD1, MXRA8, MYADM, MYB, MYBBP1A, MYBPC3, MYC, MYCBP2, MYCBPAP, MYCN, MYEF2, MYF5, MYF6, MYH10, MYH11, MYH14, MYH3, MYH6, MYH7, MYH9, MYL2,
MYL3, MYLK, MYLK2, MYLK3, MYMK, MYO15A, MYO16, MYO1E, MYO3A, MYO5A, MYO6, MYO7A, MYO9B, MYOC, MYOCD, MYOD1, MYOF, MYOG, MYORG, MYOZ1, MYRF, MYT1, MYT1L, NAA15, NAB1,
NAB2, NAGLU, NANOG, NANOS2, NANOS3, NAPA, NASP, NAT8B, NAV2, NBEAL2, NBN, NCF2, NCKAP1, NCKAP1L, NCMAP, NCOA1, NCOA3, NCOA4, NCOA6, NCOR1, NDE1, NDEL1, NDN, NDP, NDRG2,
NDRG3, NDRG4, NDST1, NDUFS3, NDUFS4, NDUFS6, NEB, NECTIN1, NECTIN2, NECTIN3, NEDD4, NEFH, NEFL, NEK1, NEK2, NEK8, NELFA, NELL1, NEO1, NES, NEURL1, NEUROD1, NEUROD2, NEUROD4, NEUROD6,
NEUROG1, NEUROG2, NEUROG3, NEXN, NF1, NF2, NFAM1, NFASC, NFATC1, NFATC3, NFATC4, NFE2, NFE2L1, NFIB, NFIC, NFIX, NFKB2, NGF, NGFR, NGRN, NHEJ1, NHLH1, NHLH2, NHS, NID1,
NIF3L1, NINJ1, NINJ2, NIPBL, NKAP, NKD1, NKX1-2, NKX2-1, NKX2-2, NKX2-3, NKX2-4, NKX2-5, NKX2-6, NKX2-8, NKX3-1, NKX3-2, NKX6-1, NKX6-2, NKX6-3, NLE1, NLGN3, NLGN4X, NLRP14, NLRP5, NME1,
NME5, NME7, NME8, NMT1, NNAT, NNMT, NOBOX, NOC3L, NODAL, NOG, NOS1, NOS3, NOTCH1, NOTCH2, NOTCH3, NOTCH4, NOTO, NOX1, NOX3, NOX4, NOX5, NPAP1, NPHP1, NPHP3, NPHS1,
NPHS2, NPM1, NPM2, NPNT, NPPC, NPR2, NPRL3, NPTX1, NPY, NPY1R, NPY2R, NPY5R, NQO1, NR0B1, NR0B2, NR1D1, NR1H4, NR2C2, NR2E1, NR2E3, NR2F1, NR2F2, NR2F6, NR3C1, NR4A2,
NR4A3, NR5A1, NR5A2, NRARP, NRAS, NRBP2, NRCAM, NREP, NRF1, NRG1, NRG2, NRG3, NRL, NRP1, NRP2, NRTN, NSD1, NSD2, NSDHL, NSMCE2, NTF3, NTF4, NTN1, NTN3, NTN4,
NTNG1, NTNG2, NTRK1, NTRK2, NTRK3, NUBPL, NUCLEOLIN, NUDC, NUDT7, NUMA1, NUMB, NUMBL, NUP210L, NUP62, NUPR1, NUS1, NXF5, NXN, NYAP1, NYAP2, OBSCN, OBSL1, OCA2, OCRL, OCSTAMP,
ODAD2, ODAM, ODC1, ODF1, ODF2, ODF4, OFD1, OGA, OGDH, OGG1, OLFM1, OLFM3, OLFML3, OLIG1, OLIG2, OLIG3, OMG, OMP, ONECUT1, ONECUT2, ONECUT3, OOEP, OPA1, OPA3, OSBPL11,
OSBPL8, OSGIN1, OSM, OSR1, OSR2, OSTM1, OSTN, OTC, OTOP1, OTP, OTULIN, OTX1, OTX2, OVOL1, OVOL2, OXCT1, OXT, OXTR, P2RX2, P2RX7, P2RY1, P3H1, PABPC1L, PACRG, PACSIN1,
PACSIN2, PADI2, PADI4, PAEP, PAF1, PAFAH1B1, PAFAH1B2, PAFAH1B3, PAK1, PAK3, PALB2, PALM, PALS1, PANK2, PAPPA, PAPPA2, PAPSS2, PAQR5, PAQR7, PAQR8, PARD3, PARD6B, PARP1, PARVA, PATZ1,
PAX1, PAX2, PAX3, PAX4, PAX5, PAX6, PAX7, PAX8, PAX9, PAXBP1, PAXIP1, PBRM1, PBX1, PBX2, PBX3, PBXIP1, PCDH12, PCDH18, PCDH8, PCDH9, PCGF2, PCID2, PCM1, PCNA, PCNT,
PCOLCE, PCSK4, PCSK5, PCSK6, PCSK9, PCYT1B, PDCD1, PDCD10, PDCD4, PDCD6, PDCL3, PDE1B, PDE2A, PDE3A, PDE3B, PDE4D, PDE6C, PDGFA, PDGFB, PDGFC, PDGFD, PDGFRA, PDGFRB, PDILT, PDLIM3,
PDLIM7, PDPK1, PDPN, PDX1, PEAK1, PEG10, PEG3, PER2, PERP, PEX11A, PFDN1, PFKFB1, PFKFB3, PFN1, PGAP1, PGF, PGK1, PGM3, PGR, PHACTR4, PHB1, PHB2, PHC1, PHC2, PHC3,
PHF14, PHF2, PHF3, PHF8, PHGDH, PHLDA1, PHLDA2, PHOX2A, PHOX2B, PICALM, PICK1, PID1, PIGT, PIH1D1, PIK3CA, PIK3CD, PIK3CG, PIK3R1, PIK3R6, PIKFYVE, PIM1, PIP4K2A, PIP5K1A, PIR, PITPNB,
PITPNM1, PITX1, PITX2, PITX3, PIWIL1, PIWIL2, PIWIL3, PIWIL4, PKD1, PKD1L1, PKD1L3, PKD2, PKDCC, PKHD1, PKLR, PKNOX1, PKP1, PKP2, PLA2G2A, PLA2G3, PLA2R1, PLAC1, PLAC8, PLAG1, PLAGL1,
PLAGL2, PLCB1, PLCD1, PLCD3, PLCE1, PLCG1, PLCG2, PLCL2, PLCZ1, PLD4, PLD6, PLEK, PLEKHA1, PLEKHB1, PLET1, PLG, PLK4, PLOD3, PLP1, PLPP3, PLPPR4, PLS3, PLXDC1, PLXDC2, PLXNA1,
PLXNA2, PLXNA3, PLXNA4, PLXNB1, PLXNB2, PLXND1, PMCH, PML, PMP22, PNPLA6, PNPT1, POC1B, PODXL, POFUT1, POFUT2, POFUT3, POGK, POLDIP2, POLE, POLG, POLM, POLR2A, POLR2B, POLR2C, POLR2D,
POLR2E, POLR2F, POLR2G, POLR2H, POLR2I, POLR2J, POLR2K, POLR2L, POMK, POMT1, POPDC1, POPDC2, POTEE, POU1F1, POU2F1, POU2F2, POU2F3, POU3F1, POU3F2, POU3F3, POU3F4, POU4F1, POU4F2, POU4F3, POU5F1,
POU6F1, POU6F2, PPARA, PPARD, PPARG, PPARGC1A, PPARGC1B, PPAT, PPDPF, PPDPFL, PPHLN1, PPIB, PPL, PPP1CA, PPP1R13L, PPP1R16B, PPP1R9B, PPP2R1B, PPP2R3C, PPP3CA, PPP3CB, PPP4R2, PPT1, PRAME, PRCP,
PRDM1, PRDM12, PRDM13, PRDM14, PRDM16, PRDM6, PRDM8, PRDX3, PRDX4, PRELID1, PRELP, PREX1, PREX2, PRICKLE1, PRKACA, PRKACB, PRKACG, PRKAR1A, PRKCA, PRKCD, PRKCG, PRKCI, PRKCZ, PRKD1, PRKD2,
PRKDC, PRKG1, PRKRA, PRKX, PRLH, PRLR, PRM1, PRM2, PRMT2, PRMT7, PROK1, PROK2, PROM1, PROP1, PROX1, PROX2, PRPS2, PRPSAP2, PRR15, PRRC2C, PRRX1, PRRX2, PRSS42P, PRSS56, PRTG,
PRTN3, PSAP, PSD, PSD2, PSD3, PSD4, PSEN1, PSEN2, PSMB10, PSMB8, PSMC2, PSMC3, PSMC4, PSMD11, PSME4, PSPN, PTBP3, PTCD2, PTCH1, PTCHD3, PTEN, PTER, PTF1A, PTGER4, PTGS2,
PTH1R, PTHLH, PTK2, PTK2B, PTK6, PTK7, PTP4A1, PTPN11, PTPN14, PTPN2, PTPN22, PTPN23, PTPN3, PTPN6, PTPRB, PTPRC, PTPRD, PTPRG, PTPRJ, PTPRM, PTPRO, PTPRR, PTPRS, PTPRU, PTPRZ1,
PTTG1IP, PXN, PYGO1, PYGO2, QARS, QDPR, QKI, RAB10, RAB13, RAB14, RAB17, RAB18, RAB1A, RAB1B, RAB23, RAB25, RAB27A, RAB29, RAB33B, RAB3A, RAB3GAP1, RAB8A, RAB8B, RAC1, RACGAP1,
RACK1, RAD1, RADIL, RAF1, RAG1, RAG2, RAI2, RAMP1, RAMP2, RAN, RAP1A, RAP1B, RAP2A, RAP2B, RAP2C, RAPGEF1, RAPGEF2, RAPGEF3, RAPGEF6, RAPH1, RARA, RARB, RARG, RARRES2, RASA1,
RASGRP1, RASGRP4, RASIP1, RAX, RB1, RB1CC1, RBBP6, RBBP7, RBBP8, RBFOX2, RBM11, RBM15, RBM19, RBM20, RBM24, RBM38, RBM4, RBM45, RBM47, RBMX, RBMY1B, RBP4, RBPJ, RC3H1, RC3H2,
RCN1, RCOR1, RDH10, RDH13, RDH14, RDX, REC8, RECK, RECQL4, REG3A, RELA, RELB, RELN, REN, RERE, RESP18, REST, RET, RETN, RFLNB, RFNG, RFX3, RFX4, RFX6, RFX8,
RGS2, RHAG, RHBDD1, RHBDD3, RHCG, RHOA, RHOB, RHOH, RHOJ, RHOXF1, RIC8A, RICTOR, RIF1, RILPL1, RILPL2, RING1, RIPK3, RIPOR2, RIPPLY1, RIPPLY2, RIPPLY3, RITA1, RLIG1, RMDN3, RNASE10,
RNASEH2B, RND1, RNF111, RNF114, RNF151, RNF17, RNF2, RNF38, RNF8, RNLS, RO60, ROBO1, ROBO2, ROBO4, ROCK2, ROGDI, ROM1, ROMO1, ROPN1L, ROR2, RORA, RORC, ROS1, RP1, RP2,
RPA1, RPE65, RPGR, RPGRIP1, RPGRIP1L, RPL22, RPL38, RPN2, RPS11, RPS14, RPS15, RPS19, RPS3A, RPS4X, RPS4Y1, RPS6, RPS6KA2, RPS6KB1, RRAS, RRAS2, RRBP1, RREB1, RRM1, RRM2B, RRN3,
RRS1, RS1, RSAD2, RSL1D1, RSPH1, RSPH4A, RSPH9, RSPO2, RSPO3, RTCB, RTF1, RTKN2, RTL1, RTN4, RTN4R, RTN4RL1, RTN4RL2, RTTN, RUNX1, RUNX2, RUNX3, RXFP2, RXRA, RXRB, RXRG,
RYBP, RYK, RYR1, RYR2, S100A1, S100A4, S100A6, S100A7, S100B, S1PR1, SALL1, SALL2, SALL3, SALL4, SAMD9L, SAP30, SART3, SAT1, SATB1, SATB2, SAV1, SBDS, SBNO2, SCAP, SCARF1,
SCEL, SCFD1, SCG2, SCLT1, SCMH1, SCN5A, SCN8A, SCN9A, SCO2, SCRIB, SCT, SCUBE1, SCX, SDC1, SDC2, SDCCAG8, SDF4, SEC16A, SEC23IP, SEC24B, SEC24D, SEC63, SELENOP, SEMA3A, SEMA3C,
SEMA3D, SEMA3E, SEMA3F, SEMA3G, SEMA4A, SEMA4C, SEMA4G, SEMA5A, SEMA5B, SEMA6A, SEMA6B, SEMA7A, SENP2, SEPTIN2, SEPTIN4, SEPTIN7, SERP1, SERPINA7, SERPINB12, SERPINB5, SERPINE1, SERPINE2, SERPINF1, SERPINF2, SERPING1,
SERPINH1, SETD1A, SETD2, SETDB1, SETDB2, SETSIP, SEZ6, SEZ6L, SF1, SF3B1, SFMBT1, SFN, SFRP1, SFRP2, SFRP4, SFRP5, SFTPB, SFTPD, SFXN1, SGCA, SGCB, SGCD, SGCE, SGCG, SGCZ,
SGPL1, SH2B2, SH2B3, SH2D2A, SH3PXD2A, SH3PXD2B, SHANK1, SHANK3, SHARPIN, SHB, SHBG, SHC1, SHC4, SHH, SHISA2, SHISA3, SHOX2, SHROOM1, SHROOM2, SHROOM3, SHROOM4, SIAH3, SIDT2, SIK3, SIM1,
SIM2, SIN3A, SIPA1L3, SIRT1, SIRT2, SIRT3, SIX1, SIX2, SIX3, SIX4, SIX5, SIX6, SKI, SKIL, SLC11A2, SLC12A1, SLC12A2, SLC12A6, SLC18A2, SLC1A2, SLC1A3, SLC22A16, SLC23A1, SLC24A4, SLC25A25,
SLC25A27, SLC25A38, SLC26A3, SLC26A6, SLC26A8, SLC2A14, SLC2A2, SLC2A4, SLC30A1, SLC32A1, SLC34A1, SLC34A2, SLC38A10, SLC39A5, SLC40A1, SLC46A2, SLC4A5, SLC4A7, SLC5A1, SLC6A11, SLC6A3, SLC6A4, SLC7A11, SLC7A5, SLC7A6OS,
SLC8A1, SLC8A3, SLC9A1, SLC9A4, SLC9A6, SLC9C1, SLCO4C1, SLFN5, SLIRP, SLIT1, SLIT2, SLIT3, SLITRK1, SLITRK2, SLITRK3, SLITRK4, SLITRK5, SLITRK6, SMAD1, SMAD2, SMAD3, SMAD4, SMAD5, SMAD6, SMAD7,
SMAD9, SMARCA1, SMARCA2, SMARCA4, SMARCB1, SMARCC1, SMARCD3, SMC1A, SMC3, SMC5, SMC6, SMO, SMOC1, SMPD3, SMTN, SMURF1, SMYD1, SMYD3, SNAI1, SNAI2, SNAPIN, SNCA, SND1, SNPH, SNRK,
SNRNP200, SNX1, SNX10, SNX19, SNX2, SOAT1, SOAT2, SOBP, SOCS1, SOCS2, SOCS3, SOCS7, SOD1, SOD2, SOHLH1, SORT1, SOSTDC1, SOX1, SOX10, SOX11, SOX12, SOX15, SOX17, SOX18, SOX2,
SOX21, SOX3, SOX4, SOX5, SOX6, SOX7, SOX8, SOX9, SP1, SP2, SP3, SP5, SP7, SP8, SP9, SPACA1, SPAG16, SPAG6, SPAG9, SPANXB1, SPARC, SPAST, SPATA16, SPATA19, SPATA2,
SPATA20, SPATA24, SPATA25, SPATA31A3, SPATA31A5, SPATA31A6, SPATA31A7, SPATA31C1, SPATA31C2, SPATA31D1, SPATA31D3, SPATA31D4, SPATA31E1, SPATA6, SPATA9, SPDEF, SPDYA, SPEF2, SPEG, SPEM1, SPESP1, SPHK1, SPHK2, SPI1, SPIB,
SPIC, SPIN1, SPINK5, SPINT1, SPMAP2, SPMIP6, SPNS2, SPO11, SPOCK1, SPP1, SPR, SPRED1, SPRED2, SPRED3, SPRR1A, SPRR1B, SPRR2A, SPRR2B, SPRR2D, SPRR2E, SPRR2F, SPRR2G, SPRR3, SPRR4, SPRY1,
SPRY2, SPRY3, SPRY4, SPTA1, SPTB, SPTBN2, SPTBN4, SQSTM1, SRA1, SRC, SRCIN1, SRD5A1, SRD5A2, SREBF1, SRF, SRGAP2, SRI, SRMS, SRPK2, SRPK3, SRPX2, SRR, SRRM4, SRRT, SRSF1,
SRSF4, SRY, SS18, SS18L1, SSBP1, SSBP3, SSC5D, SSH1, SSPOP, SSTR1, SSTR2, SSTR3, SSTR4, SSX2IP, ST14, ST6GAL2, STAB2, STAC3, STAG2, STAR, STAT1, STAT3, STAT5A, STAT5B, STAT6,
STC1, STEAP4, STIL, STK11, STK3, STK36, STK4, STK40, STMN1, STON2, STOX2, STRA6, STRA8, STRADB, STRBP, STRN, STX2, STXBP1, STXBP3, STYK1, SUCO, SUDS3, SUFU, SULF1, SULF2,
SULT1B1, SUPT20H, SUPV3L1, SUV39H1, SUV39H2, SYCP2, SYF2, SYK, SYNCRIP, SYNE1, SYNE4, SYNGAP1, SYNGR3, SYP, SYPL2, SYVN1, SZT2, TAB1, TAB2, TACC1, TACC2, TACC3, TACR3, TACSTD2, TAF4,
TAF4B, TAF7L, TAF8, TAFAZZIN, TAGLN, TAGLN2, TAL1, TAL2, TANC1, TANC2, TAPT1, TBATA, TBC1D20, TBC1D32, TBCB, TBCC, TBCCD1, TBCE, TBPL1, TBPL2, TBR1, TBX1, TBX15, TBX18, TBX19,
TBX2, TBX20, TBX21, TBX22, TBX3, TBX4, TBX5, TBX6, TBXT, TCAF2, TCAP, TCEA1, TCF12, TCF15, TCF21, TCF23, TCF25, TCF3, TCF7, TCF7L1, TCF7L2, TCFL5, TCHH, TCL1A, TCP11,
TCTN1, TCTN2, TCTN3, TDG, TDRD1, TDRD12, TDRD5, TDRD6, TDRD7, TDRD9, TDRKH, TEAD2, TEAD4, TEC, TEK, TEKT3, TENM3, TENM4, TENT2, TERF2, TERT, TESC, TESMIN, TET1, TET2,
TEX11, TEX15, TEX19, TFAP2A, TFAP2B, TFAP2C, TFAP2D, TFCP2L1, TFEB, TFF1, TFRC, TG, TGFA, TGFB1, TGFB1I1, TGFB2, TGFB3, TGFBI, TGFBR1, TGFBR2, TGFBR3, TGIF1, TGM1, TGM2, TGM3,
TH, THBS1, THBS3, THOC5, THPO, THRA, THRB, THSD1, THSD7A, THY1, TIAL1, TIE1, TIGAR, TIMELESS, TIMP1, TIMP2, TIPARP, TIRAP, TJP1, TJP2, TK1, TLE1, TLE2, TLE3, TLE5,
TLL1, TLL2, TLR2, TLR3, TLR5, TLX1, TLX2, TLX3, TM4SF4, TMC1, TMED10, TMED2, TMEM100, TMEM106B, TMEM107, TMEM119, TMEM126A, TMEM138, TMEM143, TMEM17, TMEM176B, TMEM190, TMEM198, TMEM204, TMEM216,
TMEM231, TMEM237, TMEM67, TMEM79, TMEM88, TMEM91, TMF1, TMIE, TMOD1, TMOD2, TMOD3, TMOD4, TMPRSS6, TMTC3, TNC, TNF, TNFAIP1, TNFAIP2, TNFRSF11A, TNFRSF12A, TNFRSF13B, TNFRSF17, TNFRSF19, TNFRSF1B, TNFSF10,
TNFSF11, TNFSF8, TNFSF9, TNK1, TNK2, TNMD, TNN, TNNC1, TNNI1, TNNI3, TNNT2, TNP1, TNP2, TNRC6C, TNS2, TNS3, TOLLIP, TOP2A, TOP2B, TOPORS, TP53, TP53BP2, TP53INP2, TP63, TP73,
TPD52, TPGS1, TPH1, TPI1, TPM1, TPM4, TPO, TPP1, TPRA1, TRABD2A, TRAF4, TRAF6, TRAPPC4, TRAPPC9, TREH, TREM2, TRERF1, TRIM10, TRIM15, TRIM28, TRIM32, TRIM45, TRIM54, TRIM71, TRIM72,
TRIML1, TRIP11, TRIP12, TRIP13, TRNP1, TRPC4, TRPC6, TRPM1, TRPS1, TSC1, TSC2, TSG101, TSHZ1, TSHZ2, TSHZ3, TSKU, TSLIG2, TSNAX, TSNAXIP1, TSPAN12, TSPAN2, TSPO, TSPY2, TSPY4, TSPY8,
TSSK1B, TSSK2, TSSK3, TSSK4, TSSK6, TST, TTBK1, TTBK2, TTC21B, TTC8, TTLL1, TTLL3, TTLL5, TTLL7, TTN, TTPA, TUBD1, TUFT1, TULP1, TULP3, TUSC2, TUT4, TWIST1, TWIST2, TWSG1,
TXK, TXNDC2, TXNDC8, TXNIP, TXNRD3, TYK2, TYMP, TYMS, TYR, TYRO3, TYRP1, UBB, UBD, UBE2A, UBE2B, UBE3A, UBP1, UBR3, UBTFL1, UCHL1, UCHL5, UCP1, UCP2, UCP3, UFL1,
UGDH, UGT1A1, UGT8, UHRF2, ULK1, ULK2, ULK3, ULK4, UMOD, UNC119B, UNC13A, UNC13B, UNC45A, UNC45B, UNC5C, UNC5D, UNCX, UPF2, UPK1A, UPK1B, UPK2, UPK3A, UQCRQ, USH1C, USH1G,
USH2A, USP13, USP2, USP22, USP42, USP7, USP9X, UTF1, UTP14C, UTP25, UTP3, UTRN, VAMP3, VAMP5, VANGL1, VANGL2, VASH1, VASP, VAV2, VAV3, VAX1, VAX2, VCAM1, VCAN, VCL,
VCX3A, VDAC1, VDR, VEGFA, VEGFB, VEGFC, VEGFD, VENTX, VEZF1, VEZT, VGF, VHL, VIL1, VIM, VIPAS39, VKORC1, VPS33A, VPS52, VPS72, VSIG1, VSIR, VSX1, VSX2, VTN, VWF,
WARS1, WARS2, WASF2, WASF3, WDPCP, WDR18, WDR19, WDR35, WDR47, WDR48, WDR62, WDR7, WDR74, WDR77, WDTC1, WEE1, WFIKKN1, WFIKKN2, WFS1, WIF1, WIPF3, WLS, WNK1, WNK4, WNT1,
WNT10A, WNT10B, WNT11, WNT16, WNT2, WNT2B, WNT3, WNT3A, WNT4, WNT5A, WNT5B, WNT6, WNT7A, WNT7B, WNT8A, WNT8B, WNT9A, WNT9B, WRN, WT1, WWOX, WWTR1, XAB2, XBP1, XIRP1,
XIRP2, XK, XRCC2, XRCC4, XRCC5, XRCC6, YAP1, YBX1, YBX2, YBX3, YES1, YIPF3, YIPF6, YWHAE, YWHAH, YWHAQ, YY1, ZAP70, ZAR1, ZBTB1, ZBTB16, ZBTB17, ZBTB18, ZBTB24, ZBTB32,
ZBTB7A, ZBTB7B, ZC3H12A, ZC4H2, ZDHHC15, ZDHHC21, ZEB1, ZEB2, ZFAND5, ZFAT, ZFHX3, ZFP36L1, ZFP36L2, ZFP41, ZFP42, ZFPM1, ZFPM2, ZFR, ZGLP1, ZHX1, ZHX2, ZHX3, ZIC1, ZIC2, ZIC3,
ZIC5, ZMIZ1, ZMYM3, ZMYM4, ZMYM6, ZMYND10, ZMYND15, ZNF141, ZNF148, ZNF160, ZNF22, ZNF256, ZNF260, ZNF267, ZNF268, ZNF281, ZNF3, ZNF335, ZNF358, ZNF385A, ZNF423, ZNF430, ZNF431, ZNF45, ZNF488,
ZNF516, ZNF521, ZNF541, ZNF683, ZNF689, ZNF7, ZNF703, ZNF74, ZNF750, ZNF784, ZNF830, ZNF875, ZP3, ZPBP, ZPBP2, ZSCAN10, ZSCAN2, ZSWIM6, ZSWIM9
